DEHYDROVARIABILIN
Homo sapiens, Probes & Drugs

Targets (8):
- ALOX15 (arachidonate 15-lipoxygenase): biochemical pActivity 4.6
- CYP3A4 (cytochrome P450 family 3 subfamily A member 4): biochemical pActivity 4.4
- KMT2A (lysine methyltransferase 2A): biochemical pActivity 4.5
- MAPT (microtubule associated protein tau): biochemical pActivity 5.05
- MEN1 (menin 1): biochemical pActivity 4.5
- RORC (RAR related orphan receptor C): biochemical pActivity 6.15
- SMN1 (survival of motor neuron 1, telomeric): biochemical pActivity 4.9
- USP2 (ubiquitin specific peptidase 2): biochemical pActivity 5.0
